TGIF2
Homo sapiens, Harmonizome dataset Pathway Commons Protein-Protein Interactions

TGFB-induced factor homeobox 2. The protein encoded by this gene is a DNA-binding homeobox protein and a transcriptional repressor, which appears to repress transcription by recruiting histone deacetylases to TGF beta-responsive genes. This gene is amplified and over-expressed in some ovarian cancers. Alternative splicing results in multiple transcript variants. A related pseudogene has been identified on chromosome 1. Read-through transcription also exists between this gene and the neighboring downstream C20orf24 (chromosome 20 open reading frame 24) gene. [provided by RefSeq, Dec 2010] (NCBI Entrez Gene Database, 60436)

Link: http://www.ncbi.nlm.nih.gov/gene/60436
Set type: interacting protein
Association: protein-protein associations from low-throughput or high-throughput protein-protein interaction data
Measurement: association by data aggregation

Genes (7):
- RBBP8 (RB binding protein 8, endonuclease)
- ELAVL1 (ELAV like RNA binding protein 1)
- MAX (MYC associated transcriptional regulator X)
- HDAC1 (histone deacetylase 1)
- TARBP2 (TARBP2 subunit of RISC loading complex)
- MYC (MYC proto-oncogene, bHLH transcription factor)
- SMAD3 (SMAD family member 3)
